LINC02322
Homo sapiens, Enrichr library lncHUB lncRNA Co-Expression

Set type: genes whose expression correlates most with the named gene across public RNA-seq samples
Resource: https://amp.pharm.mssm.edu/lnchub/

Genes (100):
A1BG, ABCG5, AGXT, AHSG, ALB, AMBP, ANG, ANGPTL3, APOA1, APOA2, APOC1, APOC2, APOC3, APOC4-APOC2, APOH, APOM, ASGR1, ASGR2, ATOX1, C17orf100, C4BPB, C8G, CFHR1, CFHR2, CHST13,
CLDN14, CPB2, CPN1, CYP27A1, DDT, DDTL, DHRS4L2, DNAJC17, ETFB, EXOC3L4, F10, F12, F2, F7, FAH, FAM174C, FTCD, FUOM, GALK1, GALT, GAMT, GCHFR, GJB1, GLTPD2, GLYCTK,
GOLT1A, GSTO1, HGFAC, HINT2, HJV, HPX, HSPB9, ISOC2, ITIH1, ITIH2, ITIH3, ITIH4, KLKB1, LEAP2, LECT2, MGMT, MLXIPL, MPST, MRPL55, MST1, NR1I3, PAQR9, PCYT2, PGLYRP2, PLA2G12B,
PROC, SARDH, SERPINA1, SERPINA2, SERPINA4, SERPINA7, SERPIND1, SERPINF2, SLC17A2, SLC22A7, SLC22A9, SLC38A3, SMLR1, SPP2, ST20-MTHFS, TACO1, TCP10L, TFR2, THPO, TM4SF5, TMEM86B, TMPRSS6, TOMM40L, VTN, XYLB
